Organism: Danio rerio
Source: FishEnrichr library GO Molecular Function 2018
Set type: genes annotated to a Gene Ontology molecular function

Genes (21):
LOC100333524, b3galt10.1, b3gnt7l, b3galt2, LOC100537407, b3galt11, b3gnt7, b3gnt2b, b3gnt9, si:dkey-175m17, b3galt1b, si:dkey-160o24, b3gnt5b, b3galt4, b3galt1a, b3gnt2a, b3gnt3.4, si:ch73-195i19, b3gnt2l, b3galnt2, b3gnt5a

Gene set: acetylgalactosaminyltransferase activity (GO:0008376)
